microRNA set: MFF
Species: Homo sapiens
Database: miEAA, miRTarBase mature

microRNAs (44):
hsa-miR-19a-3p, hsa-miR-519b-3p, hsa-miR-548g-5p, hsa-miR-548aj-5p, hsa-miR-5589-3p, hsa-miR-548t-3p, hsa-miR-8064, hsa-miR-130a-3p, hsa-miR-367-3p, hsa-miR-106a-3p, hsa-miR-3646, hsa-miR-130b-3p, hsa-miR-200a-3p, hsa-miR-3662, hsa-miR-1323, hsa-miR-548aw, hsa-miR-454-3p, hsa-miR-19b-3p, hsa-miR-548f-5p, hsa-miR-548o-3p, hsa-miR-32-5p, hsa-miR-301a-3p, hsa-miR-3666, hsa-miR-548x-5p, hsa-miR-5580-3p,
hsa-miR-92a-3p, hsa-miR-548av-3p, hsa-miR-4789-3p, hsa-miR-92b-3p, hsa-miR-519a-3p, hsa-miR-1279, hsa-miR-593-5p, hsa-miR-4295, hsa-miR-25-3p, hsa-miR-519c-3p, hsa-miR-548ap-3p, hsa-miR-186-5p, hsa-miR-363-3p, hsa-miR-301b-3p, hsa-miR-548aa, hsa-miR-155-5p, hsa-miR-1468-3p, hsa-miR-27b-3p, hsa-miR-4738-3p
